Organism: Homo sapiens
Source: ChEA3 tissue library, liver
Content: genes co-expressed with the factor in samples of this tissue

Co-expressed genes (300):
PRRC2C, VPS13B, SFT2D2, KMT2C, BDP1, USP34, GIGYF2, MIPOL1, RPAP2, PEAK1, ZBTB37, REV3L, KMT2A, ARID2, EP300, ATRX, NOPCHAP1, INTU, ATP9B, BPTF, FRK, RC3H1, TNRC6B, ZNF264, PHC3,
KPNA5, MDM4, ASXL2, BIRC6, MED13L, FAM241A, ANKRD36, ARID1B, ZBED6, NF1, NEDD4, TBC1D8B, SMG1, SMAD2, RHOT1P2, ODF2L, ZSCAN30, ERC1, SPEN, BOD1L1, TMEM182, MTR, NIPBL, ZNF407, SETD2,
KIAA1328, AAK1, ATF7IP, ASTN2, FSIP2, AGO3, CREBBP, ADAMTSL3, WDPCP, ATXN2, ZNF704, KANSL1, MED13, RAPGEF6, MRTFB, WNK1, ATAD2B, HTN1, FAM228B, KDM5A, ZNF562, TMEM45A, SHPRH, CFLAR, RPRD2,
HLA-DQA1, ELK4, ZNF445, AL023806.1, LPP, EP400, GOLGB1, KMT2E, GATAD2B, POU2F1, VPS13C, PSMD10P1, LCLAT1, UBR5, RP11-159H10.4, AGO2, NBPF19, ZFC3H1, NSD1, ARID4B, ANKRD36B, MACF1, TAS2R7, RP11-293G6__B.8, TAS2R9,
RP11-571E6.4, CCDC144BP, ZNF236, RNF213, ZNF609, ORC4, ATXN3, GON4L, BLOC1S6, KAT6A, DNAH14, PBX1, RP11-216N14.7, SULT1B1, ZNF621, RBM12B, ASB3, FAM193A, MECP2, ZNF460, FRYL, ZNF37BP, SMG1P3, PRR14L, RICTOR,
CSN1S2AP, ZNF8, IGFN1, RP11-188C12.2, SMG1P1, MORC4, BRWD1, ZNF37A, RP11-432M8.21, HECTD4, MYCBP2, RP11-124L9.2, CLASP2, NFAT5, MSI2, VPS13D, ALMS1, CYB5R5, TMEM212, LNPEP, SNX29, YLPM1, ZNF708, CYSLTR1, ZNF736,
PGM5P2, GPATCH2L, TAF1, RP11-1264N5.1, LCOR, ANKRD17, USP37, OPHN1, SPG11, CHD6, PPP1R12B, CLOCK, RP11-274B21.1, MBD5, CHD9, LDHAL6CP, BLTP1, SHISA9, ZNF519, ANKHD1, CEP350, POGZ, RP11-1070B7.3, SPATA31G1, GK5,
ZNF91, ITSN2, TCF20, AC104651.3, LRRTM2, XRCC2, DDHD1, HERC1, FGF13, SON, ANKRD36C, FER, GSG1, CCDC122, MAST4, POU5F2, KAT6B, STARD9, PCM1, UNC80, RGPD8, PCDHA4, CHD2, MAGI3, TBC1D32,
RBM28, MGA, AL133475.1, REL, LATS1, INO80D, BCL2, RP11-643N23.1, ZNF292, RPS6KA5, RASEF, GABPB2, APC, TIGD1, CCDC88A, GML, CHD1, CSPG4P12, NBPF9, ZNF417, JMJD1C, ZFHX4, SCAF11, AHCTF1, KMT2D,
SETX, RAB11FIP1P1, FAM13B, SRCAP, LHX4, CCDC125, CEP68, BRD10, AFF4, RNF169, LRBA, RASAL2, CFAP69, KIAA0825, GS1-309P15.3, FAM227A, FNIP1, USP8, FTO, SZT2, ZNF814, HELB, HIVEP1, GSTO2, DGKH,
TET2, TBCK, RP11-124L9.1, PARP15, RALGAPA1, OMG, NBEAL1, ZNF43, ARFGEF1, SP1, PCDH19, ZC3H11D, RP11-497H16.5, NOTCH2NLA, MTND3P5, BRWD3, CFAP54, SYNJ1, WDFY3, LRCH3, CLN5, MTCO3P39, STK33, TPR, GEMIN8P3,
ZNF587B, SMG1P4, TEX101, MTCL2, ITPR1, PUM2, C4orf36, RP11-153M7.3, SMG1P5, NCOA3, RP11-619A10.1, TNKS, ACOT11, DDX50P1, ANKRD20A11P, AP000769.1, PCNX4, NSD3, TASOR2, CBX5, ZBTB41, ZNF623, DMTF1, KIF3A, PACRGL

Transcription factor: ASH1L (ASH1 like histone lysine methyltransferase)
